Organism: Homo sapiens
Source: ScType database
Tissue: Immune_plus

Expressed markers (88):
- LOX (lysyl oxidase)
- ABI3BP (ABI family member 3 binding protein)
- FBN1 (fibrillin 1)
- MSC (musculin)
- FBLN1 (fibulin 1)
- RARRES2 (retinoic acid receptor responder 2)
- MFAP4 (microfibril associated protein 4)
- VASN (vasorin)
- MGST1 (microsomal glutathione S-transferase 1)
- C3 (complement C3)
- COL1A2 (collagen type I alpha 2 chain)
- SULF1 (sulfatase 1)
- COL5A2 (collagen type V alpha 2 chain)
- CYP1B1 (cytochrome P450 family 1 subfamily B member 1)
- MMP2 (matrix metallopeptidase 2)
- PDGFRL (platelet derived growth factor receptor like)
- F3 (coagulation factor III, tissue factor)
- CPXM1 (carboxypeptidase X, M14 family member 1)
- CXCL12 (C-X-C motif chemokine ligand 12)
- C1R (complement C1r)
- CYBRD1 (cytochrome b reductase 1)
- AMOTL2 (angiomotin like 2)
- MIR100HG (mir-100-let-7a-2-mir-125b-1 cluster host gene)
- SERPINF1 (serpin family F member 1)
- SCARA3 (scavenger receptor class A member 3)
- PALLD (palladin, cytoskeletal associated protein)
- CKAP4 (cytoskeleton associated protein 4)
- FAP (fibroblast activation protein alpha)
- FHL2 (four and a half LIM domains 2)
- CRISPLD2 (cysteine rich secretory protein LCCL domain containing 2)
- TAGLN (transgelin)
- OLFML2B (olfactomedin like 2B)
- CXCL14 (C-X-C motif chemokine ligand 14)
- LPAR1 (lysophosphatidic acid receptor 1)
- OLFML3 (olfactomedin like 3)
- SPOCK1 (SPARC (osteonectin), cwcv and kazal like domains proteoglycan 1)
- CA12 (carbonic anhydrase 12)
- FBLN5 (fibulin 5)
- RCN3 (reticulocalbin 3)
- NID2 (nidogen 2)
- TPM2 (tropomyosin 2)
- AOX1 (aldehyde oxidase 1)
- MEG3 (maternally expressed 3)
- CD248 (CD248 molecule)
- LUM (lumican)
- ANTXR1 (ANTXR cell adhesion molecule 1)
- PLAC9 (placenta associated 9)
- FGF7 (fibroblast growth factor 7)
- PDGFRB (platelet derived growth factor receptor beta)
- MFAP5 (microfibril associated protein 5)
- CCDC80 (coiled-coil domain containing 80)
- TPM1 (tropomyosin 1)
- ADAMTS2 (ADAM metallopeptidase with thrombospondin type 1 motif 2)
- LTBP2 (latent transforming growth factor beta binding protein 2)
- PDGFRA (platelet derived growth factor receptor alpha)
- THY1 (Thy-1 cell surface antigen)
- PCOLCE (procollagen C-endopeptidase enhancer)
- CCN2 (cellular communication network factor 2)
- COL3A1 (collagen type III alpha 1 chain)
- THBS2 (thrombospondin 2)
- CPE (carboxypeptidase E)
- IGFBP5 (insulin like growth factor binding protein 5)
- CLDN11 (claudin 11)
- PODN (podocan)
- C1S (complement C1s)
- COL6A1 (collagen type VI alpha 1 chain)
- ADAM33 (ADAM metallopeptidase domain 33)
- COL1A1 (collagen type I alpha 1 chain)
- DPT (dermatopontin)
- PAPSS2 (3'-phosphoadenosine 5'-phosphosulfate synthase 2)
- IGF2 (insulin like growth factor 2)
- PRRX1 (paired related homeobox 1)
- ISLR (immunoglobulin superfamily containing leucine rich repeat)
- COL14A1 (collagen type XIV alpha 1 chain)
- GFPT2 (glutamine--fructose-6-phosphate transaminase 2)
- PTGIS (prostaglandin I2 synthase)
- TPST1 (tyrosylprotein sulfotransferase 1)
- MXRA8 (matrix remodeling associated 8)
- TMEM119 (transmembrane protein 119)
- PCSK5 (proprotein convertase subtilisin/kexin type 5)
- COL6A3 (collagen type VI alpha 3 chain)
- DCN (decorin)
- SVEP1 (sushi, von Willebrand factor type A, EGF and pentraxin domain containing 1)
- PRELP (proline and arginine rich end leucine rich repeat protein)
- COL6A2 (collagen type VI alpha 2 chain)
- ACTA2 (actin alpha 2, smooth muscle)
- IGFBP6 (insulin like growth factor binding protein 6)
- ELN (elastin)

Cell type: CAFs (SC), Immune_plus
